Disease: Bardet-Biedl syndrome 2
Species: Xenopus tropicalis
Database: Alliance of Genome Resources disease annotations
Description: A Bardet-Biedl syndrome that has material basis in homozygous or compound heterozygous mutations in the BBS2 gene on chromosome 16q13.
Identifier: DOID:0110124
Synonyms: BARDET-BIEDL SYNDROME TYPE 2; BBS2; BBS2-RELATED CILIOPATHY
Parent terms: is a Bardet-Biedl syndrome
Evidence codes: IEA electronic annotation

Associated genes (1):
- bbs2 (Bardet-Biedl syndrome 2): implicated via orthology, IEA based on BBS2 (Hsa), Bbs2 (Mmu)
